Organism: Macaca mulatta
Source: Gene Ontology annotations
Aspect: cellular component
Evidence codes: IEA electronic annotation

Genes annotated directly (1):
- ORM1 (orosomucoid 1): located in, IEA

GO term: specific granule lumen
The volume enclosed by the membrane of a specific granule, a granule with a membranous, tubular internal structure, found primarily in mature neutrophil cells. Most are released into the extracellular fluid. Specific granules contain lactoferrin, lysozyme, vitamin B12 binding protein and elastase.
Identifier: GO:0035580
Synonyms: secondary granule lumen
Parent terms: is a secretory granule lumen; part of specific granule
